Gene class: Elevated expression in myeloid DC (blood cell)
Species: Homo sapiens
Database: Human Protein Atlas

Genes (373):
- ACRBP: (group enriched, 17.7 nTPM)
- ACVRL1: (group enriched, 2.1 nTPM)
- ADAM15 (ADAM metallopeptidase domain 15): (group enriched, 64.1 nTPM)
- ADAP2: (group enriched, 12.6 nTPM)
- ADGRD1: (group enriched, 1.1 nTPM)
- ADISSP: (group enriched, 199.7 nTPM)
- ADORA2B: (immune cell enhanced, 10.5 nTPM)
- AIF1 (allograft inflammatory factor 1): (group enriched, 2046.7 nTPM)
- AIFM3: (group enriched, 1.9 nTPM)
- AK4: (group enriched, 2.7 nTPM)
- AK5: (immune cell enhanced, 13.6 nTPM)
- ALCAM: (immune cell enhanced, 29.6 nTPM)
- ALDH2: (immune cell enhanced, 213.7 nTPM)
- ALOX15B: (group enriched, 4.3 nTPM)
- AMPD2: (group enriched, 18.9 nTPM)
- ANG: (immune cell enhanced, 14.6 nTPM)
- ANKRD65: (group enriched, 3.5 nTPM)
- ANXA2: (group enriched, 4023.2 nTPM)
- ANXA8: (immune cell enhanced, 1.6 nTPM)
- ANXA8L1: (immune cell enhanced, 2.1 nTPM)
- ANXA9: (immune cell enhanced, 1.6 nTPM)
- AP1S2: (group enriched, 220.8 nTPM)
- APOC1: (immune cell enriched, 5.9 nTPM)
- ARHGAP31: (immune cell enhanced, 6.0 nTPM)
- ARHGEF10L: (group enriched, 13.4 nTPM)
- ARMCX1: (immune cell enhanced, 7.7 nTPM)
- ARPIN: (group enriched, 4.5 nTPM)
- ARRDC4: (group enriched, 1.1 nTPM)
- ASB9: (immune cell enhanced, 1.6 nTPM)
- ASGR1: (group enriched, 41.2 nTPM)
- ASGR2: (group enriched, 64.9 nTPM)
- BATF3: (group enriched, 55.3 nTPM)
- BRCA1: (group enriched, 10.9 nTPM)
- C19orf33: (immune cell enriched, 22.3 nTPM)
- C19orf38: (group enriched, 162.4 nTPM)
- C1orf54: (immune cell enriched, 103.8 nTPM)
- C9orf72: (group enriched, 25.2 nTPM)
- CADM1: (immune cell enhanced, 8.1 nTPM)
- CALCRL: (group enriched, 9.2 nTPM)
- CALML4: (group enriched, 18.4 nTPM)
- CAMKK2: (group enriched, 15.9 nTPM)
- CAPG: (group enriched, 1364.5 nTPM)
- CAVIN3: (group enriched, 42.9 nTPM)
- CCDC88A (coiled-coil and HOOK domain protein 88A): (group enriched, 11.3 nTPM)
- CCND1: (immune cell enhanced, 1.1 nTPM)
- CD163: (group enriched, 65.3 nTPM)
- CD1A (CD1a molecule): (group enriched, 11.4 nTPM)
- CD1B: (immune cell enriched, 19.2 nTPM)
- CD1C: (group enriched, 325.4 nTPM)
- CD1D: (group enriched, 139.4 nTPM)
- CD1E: (immune cell enriched, 62.6 nTPM)
- CD207: (immune cell enriched, 1.1 nTPM)
- CD209: (group enriched, 1.2 nTPM)
- CD33: (group enriched, 213.7 nTPM)
- CD36: (group enriched, 507.9 nTPM)
- CD4: (group enriched, 166.4 nTPM)
- CD74 (CD74 molecule): (group enriched, 23965.9 nTPM)
- CD86: (group enriched, 79.0 nTPM)
- CD93: (group enriched, 9.1 nTPM)
- CDC42EP1: (group enriched, 2.4 nTPM)
- CDCP1: (immune cell enhanced, 2.3 nTPM)
- CDH1: (group enriched, 1.7 nTPM)
- CDK2AP1: (group enriched, 52.6 nTPM)
- CEBPA: (group enriched, 5.1 nTPM)
- CES1: (group enriched, 114.5 nTPM)
- CFP: (group enriched, 995.2 nTPM)
- CIBAR1: (immune cell enhanced, 3.3 nTPM)
- CIITA: (group enriched, 41.2 nTPM)
- CIMAP1B: (group enriched, 56.8 nTPM)
- CIROZ: (immune cell enhanced, 1.3 nTPM)
- CLCN5: (immune cell enhanced, 2.6 nTPM)
- CLDN23: (immune cell enhanced, 1.3 nTPM)
- CLEC10A: (immune cell enriched, 466.5 nTPM)
- CLEC1A: (immune cell enhanced, 2.1 nTPM)
- CLEC4A: (group enriched, 328.2 nTPM)
- CLEC4G: (immune cell enhanced, 15.2 nTPM)
- CLEC6A: (group enriched, 2.2 nTPM)
- CLEC9A: (group enriched, 22.0 nTPM)
- CLIC2: (group enriched, 48.0 nTPM)
- CLPB: (immune cell enhanced, 25.2 nTPM)
- COL9A2: (group enriched, 1.2 nTPM)
- COLGALT1: (group enriched, 17.1 nTPM)
- COTL1: (group enriched, 2397.3 nTPM)
- COXFA4L3: (immune cell enhanced, 1.3 nTPM)
- CPED1: (group enriched, 25.2 nTPM)
- CPM: (group enriched, 16.7 nTPM)
- CPVL (carboxypeptidase vitellogenic like): (immune cell enhanced, 1321.5 nTPM)
- CREG1: (group enriched, 89.9 nTPM)
- CRIP3 (cysteine rich protein 3): (immune cell enriched, 44.7 nTPM)
- CST3: (group enriched, 7977.6 nTPM)
- CSTA: (group enriched, 383.7 nTPM)
- CTNND1: (group enriched, 6.4 nTPM)
- CTSB: (group enriched, 287.7 nTPM)
- CTSH: (group enriched, 184.0 nTPM)
- CTTNBP2NL: (immune cell enhanced, 8.6 nTPM)
- CXCL16: (group enriched, 38.2 nTPM)
- CYBRD1 (cytochrome b reductase 1): (group enriched, 16.8 nTPM)
- CYFIP1: (group enriched, 22.1 nTPM)
- CYP2E1 (cytochrome P450 family 2 subfamily E member 1): (immune cell enhanced, 6.3 nTPM)
- CYP2S1 (cytochrome P450 family 2 subfamily S member 1): (group enriched, 84.5 nTPM)
- DAPK1: (group enriched, 4.8 nTPM)
- DDO: (immune cell enhanced, 4.7 nTPM)
- DEPTOR: (immune cell enriched, 20.3 nTPM)
- DGKG: (group enriched, 1.5 nTPM)
- DHRS3: (group enriched, 24.1 nTPM)
- DNAJB5: (group enriched, 5.5 nTPM)
- DOCK7: (immune cell enhanced, 1.4 nTPM)
- DPCD: (group enriched, 29.7 nTPM)
- DPYSL2: (group enriched, 71.2 nTPM)
- DSE: (immune cell enhanced, 5.9 nTPM)
- EFNB1: (immune cell enhanced, 3.5 nTPM)
- EHF: (immune cell enriched, 1.7 nTPM)
- ELOVL3: (group enriched, 2.0 nTPM)
- EMP1: (immune cell enriched, 3.5 nTPM)
- ENG: (group enriched, 10.3 nTPM)
- ENHO: (immune cell enriched, 28.1 nTPM)
- ENSG00000257767: (immune cell enhanced, 88.9 nTPM)
- ENSG00000259171: (group enriched, 5.8 nTPM)
- ERICH5: (immune cell enriched, 2.2 nTPM)
- F13A1: (immune cell enhanced, 179.8 nTPM)
- FAM114A1: (group enriched, 2.6 nTPM)
- FAM151B: (immune cell enhanced, 1.0 nTPM)
- FAM81A: (immune cell enhanced, 5.1 nTPM)
- FBLN2: (immune cell enhanced, 6.7 nTPM)
- FCGR1A: (group enriched, 37.3 nTPM)
- FGD2: (group enriched, 35.5 nTPM)
- FGD4: (group enriched, 3.4 nTPM)
- FGL2: (group enriched, 159.9 nTPM)
- FLT3: (group enriched, 68.7 nTPM)
- FLVCR2: (group enriched, 7.6 nTPM)
- FNIP2: (group enriched, 2.1 nTPM)
- FOSL1: (immune cell enriched, 3.4 nTPM)
- FPR3: (group enriched, 2.4 nTPM)
- FSCN1: (immune cell enhanced, 2.1 nTPM)
- FZD2: (immune cell enhanced, 1.8 nTPM)
- GAA (alpha glucosidase): (group enriched, 39.8 nTPM)
- GAS2L3: (immune cell enhanced, 1.5 nTPM)
- GASK1B: (group enriched, 15.1 nTPM)
- GATM: (group enriched, 6.6 nTPM)
- GEM: (immune cell enriched, 1.4 nTPM)
- GGTA1: (group enriched, 12.7 nTPM)
- GHRL: (group enriched, 41.9 nTPM)
- GPD2: (group enriched, 2.7 nTPM)
- GPER1: (group enriched, 5.8 nTPM)
- GPR141: (group enriched, 5.9 nTPM)
- GPR33: (immune cell enhanced, 2.6 nTPM)
- GPR35: (group enriched, 27.6 nTPM)
- GPR84: (group enriched, 14.8 nTPM)
- GRAMD2B: (group enriched, 1.7 nTPM)
- GRIP1 (glutamate receptor interacting protein 1): (immune cell enriched, 4.8 nTPM)
- GRK3: (group enriched, 1.7 nTPM)
- GRN: (group enriched, 1535.9 nTPM)
- GSDME: (group enriched, 5.8 nTPM)
- HAAO: (immune cell enhanced, 23.2 nTPM)
- HAMP: (group enriched, 1.5 nTPM)
- HAVCR2: (group enriched, 118.8 nTPM)
- HBEGF: (group enriched, 1.6 nTPM)
- HCK: (group enriched, 335.8 nTPM)
- HDAC9: (immune cell enhanced, 73.7 nTPM)
- HHEX (hematopoietically expressed homeobox): (group enriched, 30.9 nTPM)
- HHLA2: (immune cell enhanced, 2.1 nTPM)
- HLA-DMA: (group enriched, 7.2 nTPM)
- HLA-DOA: (immune cell enhanced, 17.8 nTPM)
- HLA-DPA1: (group enriched, 1726.4 nTPM)
- HLA-DPB1: (immune cell enhanced, 286.9 nTPM)
- HLA-DQA1: (immune cell enhanced, 667.5 nTPM)
- HLA-DQB1: (group enriched, 392.1 nTPM)
- HLA-DRB1: (immune cell enhanced, 655.8 nTPM)
- HLA-DRB5: (immune cell enhanced, 62.3 nTPM)
- HNMT (histamine N-methyltransferase): (group enriched, 68.3 nTPM)
- HOMER2: (immune cell enhanced, 1.1 nTPM)
- HOXA9: (group enriched, 5.6 nTPM)
- HTR7: (immune cell enriched, 1.4 nTPM)
- IFI30: (group enriched, 5706.8 nTPM)
- IFNL1: (group enriched, 2.3 nTPM)
- IGF2BP2: (immune cell enhanced, 2.7 nTPM)
- IL13RA1 (interleukin 13 receptor subunit alpha 1): (group enriched, 17.2 nTPM)
- IL18: (immune cell enhanced, 25.8 nTPM)
- IL1RN: (group enriched, 66.9 nTPM)
- IMPDH1: (group enriched, 60.0 nTPM)
- IRAK3: (group enriched, 11.5 nTPM)
- IRF4: (group enriched, 11.0 nTPM)
- JPH4: (group enriched, 3.1 nTPM)
- JUP (junction plakoglobin): (group enriched, 14.6 nTPM)
- KCNE3: (group enriched, 18.3 nTPM)
- KCNE5: (immune cell enhanced, 2.3 nTPM)
- KCNK13: (immune cell enhanced, 1.2 nTPM)
- KCTD12: (immune cell enhanced, 3.7 nTPM)
- KCTD15: (group enriched, 2.5 nTPM)
- KIAA0930: (group enriched, 12.1 nTPM)
- KMO: (group enriched, 11.3 nTPM)
- KYNU: (group enriched, 111.3 nTPM)
- LACC1 (laccase domain multifunctional purine nucleosidase 1): (group enriched, 2.7 nTPM)
- LAYN: (group enriched, 11.2 nTPM)
- LGALS2 (galectin 2): (group enriched, 1211.4 nTPM)
- LGALS3: (group enriched, 398.3 nTPM)
- LHFPL6: (group enriched, 6.2 nTPM)
- LIMCH1: (immune cell enriched, 1.3 nTPM)
- LIPA: (group enriched, 123.8 nTPM)
- LMNA: (immune cell enhanced, 98.1 nTPM)
- LRMDA: (group enriched, 67.6 nTPM)
- LRP1: (group enriched, 1.6 nTPM)
- LRRC25: (group enriched, 229.7 nTPM)
- LTBR: (group enriched, 49.9 nTPM)
- LY86: (immune cell enhanced, 427.0 nTPM)
- LYZ: (group enriched, 14448.9 nTPM)
- MACROH2A2: (immune cell enhanced, 12.6 nTPM)
- MAN2B1: (group enriched, 159.0 nTPM)
- MAP3K20: (immune cell enhanced, 15.6 nTPM)
- MARCHF1: (group enriched, 44.2 nTPM)
- MARVELD1 (MARVEL domain containing 1): (immune cell enhanced, 3.1 nTPM)
- MCTP1 (multiple C2 and transmembrane domain containing 1): (group enriched, 22.3 nTPM)
- ME3: (immune cell enhanced, 2.2 nTPM)
- MEF2C: (group enriched, 95.3 nTPM)
- MFSD2A: (group enriched, 14.7 nTPM)
- MGST1 (microsomal glutathione S-transferase 1): (group enriched, 124.0 nTPM)
- MITF: (group enriched, 6.5 nTPM)
- MND1: (immune cell enhanced, 1.3 nTPM)
- MOB3B: (immune cell enhanced, 2.7 nTPM)
- MPEG1: (group enriched, 144.2 nTPM)
- MPZL2: (group enriched, 17.0 nTPM)
- MRC1 (mannose receptor C-type 1): (immune cell enriched, 4.8 nTPM)
- MS4A4A: (group enriched, 27.6 nTPM)
- MS4A6A: (group enriched, 813.7 nTPM)
- MSLN: (immune cell enhanced, 5.9 nTPM)
- MTMR11: (immune cell enhanced, 1.7 nTPM)
- MYCL: (group enriched, 18.7 nTPM)
- NAGA: (group enriched, 195.3 nTPM)
- NAIP: (immune cell enhanced, 5.2 nTPM)
- NAV1: (group enriched, 2.1 nTPM)
- NDRG2 (NDRG family member 2): (immune cell enriched, 204.5 nTPM)
- NDST1: (group enriched, 4.2 nTPM)
- NHERF2: (group enriched, 3.9 nTPM)
- NID1: (group enriched, 4.4 nTPM)
- NLN: (group enriched, 2.2 nTPM)
- NLRC4 (NLR family CARD domain containing 4): (group enriched, 32.5 nTPM)
- NOD2: (group enriched, 20.4 nTPM)
- NOTCH2NLA: (group enriched, 61.1 nTPM)
- NPC2: (group enriched, 588.8 nTPM)
- NPEPL1: (group enriched, 11.4 nTPM)
- NREP: (group enriched, 24.7 nTPM)
- NSMF: (group enriched, 6.3 nTPM)
- NUDT16: (group enriched, 32.5 nTPM)
- OAF: (group enriched, 2.4 nTPM)
- OCRL: (group enriched, 1.2 nTPM)
- OLFM1 (olfactomedin 1): (immune cell enhanced, 2.6 nTPM)
- OLFML3: (immune cell enriched, 2.1 nTPM)
- OLR1: (immune cell enhanced, 2.8 nTPM)
- OPRL1: (group enriched, 4.7 nTPM)
- OSBPL5: (group enriched, 3.0 nTPM)
- OSCAR (osteoclast associated Ig-like receptor): (group enriched, 19.6 nTPM)
- P2RX7: (group enriched, 2.6 nTPM)
- P2RY6: (group enriched, 27.2 nTPM)
- PAK1: (group enriched, 264.5 nTPM)
- PAPSS2: (group enriched, 2.1 nTPM)
- PARM1: (group enriched, 4.0 nTPM)
- PDK4: (group enriched, 16.7 nTPM)
- PHETA1: (immune cell enhanced, 3.0 nTPM)
- PID1: (group enriched, 83.7 nTPM)
- PIPOX: (immune cell enhanced, 1.8 nTPM)
- PKIB: (immune cell enriched, 34.9 nTPM)
- PKP2: (group enriched, 2.7 nTPM)
- PLA2G4A: (group enriched, 7.7 nTPM)
- PLAU: (group enriched, 1.1 nTPM)
- PLB1: (group enriched, 5.7 nTPM)
- PLBD1: (group enriched, 357.5 nTPM)
- PLXDC2: (group enriched, 36.1 nTPM)
- PLXNB2: (group enriched, 8.3 nTPM)
- PON2: (immune cell enhanced, 33.9 nTPM)
- PPT1: (group enriched, 1091.1 nTPM)
- PPY: (immune cell enriched, 1.2 nTPM)
- PRAM1: (group enriched, 58.7 nTPM)
- PTGIR: (group enriched, 20.9 nTPM)
- PTK6: (immune cell enhanced, 1.3 nTPM)
- PVR: (group enriched, 3.6 nTPM)
- PYCARD: (group enriched, 830.8 nTPM)
- QPRT: (group enriched, 5.9 nTPM)
- RAB13: (group enriched, 10.5 nTPM)
- RAB34: (group enriched, 76.4 nTPM)
- RAB7B: (immune cell enriched, 5.1 nTPM)
- RASA4B: (group enriched, 3.2 nTPM)
- RASSF4: (group enriched, 84.3 nTPM)
- RETN: (group enriched, 118.9 nTPM)
- RHOQ: (group enriched, 1.6 nTPM)
- RILP: (group enriched, 2.4 nTPM)
- RIN3: (group enriched, 41.6 nTPM)
- RIPOR1: (group enriched, 10.2 nTPM)
- RNASE1: (immune cell enhanced, 20.3 nTPM)
- RNF130: (group enriched, 407.7 nTPM)
- ROGDI: (group enriched, 61.6 nTPM)
- RTN1: (group enriched, 3.9 nTPM)
- RTN4RL2: (immune cell enhanced, 1.0 nTPM)
- S100Z: (group enriched, 19.5 nTPM)
- SCARB2: (group enriched, 8.1 nTPM)
- SCIMP: (group enriched, 84.1 nTPM)
- SDS: (immune cell enriched, 11.6 nTPM)
- SDSL: (group enriched, 18.5 nTPM)
- SELENBP1: (immune cell enhanced, 2.4 nTPM)
- SEMA4A: (group enriched, 183.2 nTPM)
- SEZ6L: (group enriched, 5.7 nTPM)
- SGCA: (group enriched, 1.5 nTPM)
- SGMS2: (group enriched, 4.2 nTPM)
- SH3BP4: (group enriched, 2.0 nTPM)
- SH3RF1 (SH3 domain containing ring finger 1): (group enriched, 2.5 nTPM)
- SHTN1: (group enriched, 19.3 nTPM)
- SIGLEC14: (group enriched, 34.7 nTPM)
- SIGLEC15: (group enriched, 1.0 nTPM)
- SIGLEC9: (group enriched, 169.3 nTPM)
- SIRPA: (group enriched, 13.9 nTPM)
- SIRPB2: (group enriched, 21.1 nTPM)
- SLAMF8: (immune cell enhanced, 14.3 nTPM)
- SLAMF9: (immune cell enriched, 2.1 nTPM)
- SLC11A1: (group enriched, 1.9 nTPM)
- SLC15A3: (group enriched, 6.5 nTPM)
- SLC1A3: (group enriched, 1.6 nTPM)
- SLC2A9: (immune cell enhanced, 30.5 nTPM)
- SLC31A1: (group enriched, 16.3 nTPM)
- SLC31A2: (group enriched, 134.5 nTPM)
- SLC37A2: (group enriched, 5.5 nTPM)
- SLC41A2: (group enriched, 3.1 nTPM)
- SLC43A3: (group enriched, 85.9 nTPM)
- SLC4A3: (group enriched, 1.4 nTPM)
- SLC6A12: (group enriched, 2.1 nTPM)
- SMOX: (group enriched, 2.4 nTPM)
- SMPDL3B: (group enriched, 1.3 nTPM)
- SNX27: (group enriched, 16.2 nTPM)
- SOCS6: (immune cell enhanced, 3.9 nTPM)
- SPOCK3: (immune cell enhanced, 1.8 nTPM)
- SPR: (group enriched, 8.9 nTPM)
- STAB1: (group enriched, 2.5 nTPM)
- STARD8: (group enriched, 3.4 nTPM)
- STEAP3: (group enriched, 4.1 nTPM)
- STX11: (group enriched, 60.8 nTPM)
- STX7: (group enriched, 61.6 nTPM)
- SULF2: (group enriched, 19.5 nTPM)
- SULT1A1: (group enriched, 112.3 nTPM)
- SULT1A2: (group enriched, 4.1 nTPM)
- SULT1A3 (sulfotransferase family 1A member 3): (group enriched, 35.2 nTPM)
- SULT1A4: (immune cell enhanced, 17.8 nTPM)
- SYK: (group enriched, 85.1 nTPM)
- TBXAS1: (group enriched, 113.8 nTPM)
- TFEB: (group enriched, 14.8 nTPM)
- TFEC: (group enriched, 6.3 nTPM)
- TGFBI: (group enriched, 157.2 nTPM)
- THEMIS2: (group enriched, 310.1 nTPM)
- TIFAB: (group enriched, 4.5 nTPM)
- TKT: (group enriched, 204.0 nTPM)
- TLR2: (group enriched, 121.5 nTPM)
- TLR5: (group enriched, 23.4 nTPM)
- TLR8: (group enriched, 8.4 nTPM)
- TMEM144: (immune cell enhanced, 2.1 nTPM)
- TMEM86A: (immune cell enhanced, 3.4 nTPM)
- TMT1A: (group enriched, 30.4 nTPM)
- TMT1B: (group enriched, 7.0 nTPM)
- TNS3: (group enriched, 3.2 nTPM)
- TRIM36: (immune cell enhanced, 5.8 nTPM)
- TSPAN4: (group enriched, 101.4 nTPM)
- TST: (immune cell enhanced, 25.0 nTPM)
- TTYH2: (group enriched, 14.6 nTPM)
- TYMP: (group enriched, 39.6 nTPM)
- UBE2E2: (group enriched, 57.7 nTPM)
- UBXN11: (group enriched, 48.8 nTPM)
- UGGT2 (UDP-glucose glycoprotein glucosyltransferase 2): (group enriched, 3.6 nTPM)
- UPK3A: (immune cell enhanced, 86.7 nTPM)
- VCAN: (group enriched, 89.0 nTPM)
- VDR: (group enriched, 5.1 nTPM)
- VPS37C: (group enriched, 1.0 nTPM)
- VSIG4 (V-set and immunoglobulin domain containing 4): (group enriched, 17.8 nTPM)
- WDFY4: (group enriched, 11.3 nTPM)
- WDR49: (group enriched, 2.2 nTPM)
- XCR1: (immune cell enriched, 2.3 nTPM)
- ZNF366 (zinc finger protein 366): (immune cell enriched, 10.3 nTPM)
- ZNF385A: (group enriched, 32.0 nTPM)
